Pathway: FGFR1 ligand binding and activation
Species: Rattus norvegicus
Database: Reactome, Enrichment Map gene sets
Identifier: R-RNO-190242.1
Note: members projected from human orthologs

Genes (17):
Fgf5, Fgf8, Fgf3, Fgf2, Fgf1, Fgf22, Tgfbr3, Fgf6, Kl, Fgf17, Fgf10, Fgf4, Fgf9, Fgf23, Fgfr1, Fgf20, Gipc1
